RASGEF1B
Homo sapiens, miEAA, miRTarBase mature

microRNAs (7):
hsa-miR-1287-3p, hsa-miR-195-5p, hsa-miR-4668-5p, hsa-miR-1248, hsa-miR-1237-3p, hsa-miR-6868-3p, hsa-miR-6507-3p
